Organism: Bos taurus
Source: Gene Ontology annotations
Aspect: biological process
Evidence codes: IEA electronic annotation

Genes annotated directly (2):
- RRM1 (ribonucleotide reductase catalytic subunit M1): involved in, IEA
- RRM2 (ribonucleotide reductase regulatory subunit M2): involved in, IEA

Further genes annotated to more specific terms (11):
- DUT (deoxyuridine triphosphatase)
- CDADC1 (cytidine and dCMP deaminase domain containing 1)
- TYMS (thymidylate synthetase)
- CMPK2 (cytidine/uridine monophosphate kinase 2)
- TK1 (thymidine kinase 1)
- A0ABI0P0L4
- A0ABI0NL44
- DCK (deoxycytidine kinase)
- DGUOK (deoxyguanosine kinase)
- SHMT1 (serine hydroxymethyltransferase 1)
- DTYMK (deoxythymidylate kinase)

GO term: 2'-deoxyribonucleotide biosynthetic process
The chemical reactions and pathways resulting in the formation of a 2'-deoxyribonucleotide, a compound consisting of 2'-deoxyribonucleoside (a base linked to a 2'-deoxyribose sugar) esterified with a phosphate group at either the 3' or 5'-hydroxyl group of the sugar.
Identifier: GO:0009265
Synonyms: 2'-deoxyribonucleotide anabolism; 2'-deoxyribonucleotide biosynthesis; 2'-deoxyribonucleotide formation; 2'-deoxyribonucleotide synthesis
Parent terms: is a nucleotide biosynthetic process; is a 2'-deoxyribonucleotide metabolic process; is a deoxyribose phosphate biosynthetic process
Child terms with annotated genes: purine deoxyribonucleotide biosynthetic process (2); deoxyribonucleoside triphosphate biosynthetic process (4); pyrimidine deoxyribonucleotide biosynthetic process (10)
